guanylate cyclase inhibitor activity
Bos taurus, Gene Ontology annotations

Binds to and stops, prevents or reduces the activity of guanylate cyclase.

Identifier: GO:0030251
Parent terms: is a cyclase inhibitor activity; is a guanylate cyclase regulator activity
Aspect: molecular function
Evidence codes: IEA electronic annotation

Genes annotated directly (1):
- NHERF4 (NHERF family PDZ scaffold protein 4): enables, IEA
